# Molluscum contagiosum virus subtype 1 MC099R (gene: MC099R)

Organism: Homo sapiens
Source: Enrichr library Virus-Host PPI P-HIPSTer 2020
Set type: human proteins that interact, or are predicted to interact, with a virus or viral protein
Resource: http://phipster.org/

Genes (91):
- ANK2 (ankyrin 2)
- APP (amyloid beta precursor protein)
- ARHGEF4 (Rho guanine nucleotide exchange factor 4)
- ASB16 (ankyrin repeat and SOCS box containing 16)
- ASB2 (ankyrin repeat and SOCS box containing 2)
- ATXN3 (ataxin 3)
- B2M (beta-2-microglobulin)
- BAG3 (BAG cochaperone 3)
- BRCA1 (BRCA1 DNA repair associated)
- CBX8 (chromobox 8)
- CD8A (CD8 subunit alpha)
- CDK2 (cyclin dependent kinase 2)
- CDKN2A (cyclin dependent kinase inhibitor 2A)
- CSNK2A1 (casein kinase 2 alpha 1)
- CUL1 (cullin 1)
- DCP2 (decapping mRNA 2)
- EGFR (epidermal growth factor receptor)
- EHMT1 (euchromatic histone lysine methyltransferase 1)
- ELAVL1 (ELAV like RNA binding protein 1)
- EP300 (EP300 lysine acetyltransferase)
- EPS15 (epidermal growth factor receptor pathway substrate 15)
- ESR1 (estrogen receptor 1)
- EZR (ezrin)
- FN1 (fibronectin 1)
- GRB2 (growth factor receptor bound protein 2)
- HGS (hepatocyte growth factor-regulated tyrosine kinase substrate)
- HSPA5 (heat shock protein family A (Hsp70) member 5)
- IDI2 (isopentenyl-diphosphate delta isomerase 2)
- ILK (integrin linked kinase)
- ISG15 (ISG15 ubiquitin like modifier)
- KIR3DS1 (killer cell immunoglobulin like receptor, three Ig domains and short cytoplasmic tail 1)
- LILRB1 (leukocyte immunoglobulin like receptor B1)
- LILRB2 (leukocyte immunoglobulin like receptor B2)
- MAP3K1 (mitogen-activated protein kinase kinase kinase 1)
- MSN (moesin)
- MYH9 (myosin heavy chain 9)
- NFKB2 (nuclear factor kappa B subunit 2)
- NOTCH1 (notch receptor 1)
- NPM1 (nucleophosmin 1)
- NUDT1 (nudix hydrolase 1)
- NUDT10 (nudix hydrolase 10)
- NUDT11 (nudix hydrolase 11)
- NUDT12 (nudix hydrolase 12)
- NUDT13 (nudix hydrolase 13)
- NUDT15 (nudix hydrolase 15)
- NUDT16 (nudix hydrolase 16)
- NUDT16L1 (nudix hydrolase 16 like 1)
- NUDT18 (nudix hydrolase 18)
- NUDT2 (nudix hydrolase 2)
- NUDT21 (nudix hydrolase 21)
- NUDT3 (nudix hydrolase 3)
- NUDT5 (nudix hydrolase 5)
- NUDT8 (nudix hydrolase 8)
- PFAS (phosphoribosylformylglycinamidine synthase)
- PKM (pyruvate kinase M1/2)
- PSMD4 (proteasome 26S subunit ubiquitin receptor, non-ATPase 4)
- RAD23B (RAD23 nucleotide excision repair protein B)
- SFN (stratifin)
- SHANK3 (SH3 and multiple ankyrin repeat domains 3)
- SIRT1 (sirtuin 1)
- SQSTM1 (sequestosome 1)
- SRC (SRC proto-oncogene, non-receptor tyrosine kinase)
- STAT1 (signal transducer and activator of transcription 1)
- STAT3 (signal transducer and activator of transcription 3)
- SUMO1 (small ubiquitin like modifier 1)
- SUMO2 (small ubiquitin like modifier 2)
- SUV39H2 (SUV39H2 histone lysine methyltransferase)
- TARS1 (threonyl-tRNA synthetase 1)
- TP53 (tumor protein p53)
- TRAF6 (TNF receptor associated factor 6)
- TRIM28 (tripartite motif containing 28)
- TUBA1A (tubulin alpha 1a)
- TUBA1B (tubulin alpha 1b)
- TUBA1C (tubulin alpha 1c)
- TUBA4A (tubulin alpha 4a)
- UBC (ubiquitin C)
- UBD (ubiquitin like modifier D)
- UBE2D1 (ubiquitin conjugating enzyme E2 D1)
- UBE2D2 (ubiquitin conjugating enzyme E2 D2)
- UBE2D3 (ubiquitin conjugating enzyme E2 D3)
- UIMC1 (ubiquitin interaction motif containing 1)
- VARS1 (valyl-tRNA synthetase 1)
- VCAM1 (vascular cell adhesion molecule 1)
- VCP (valosin containing protein)
- VHL (von Hippel-Lindau tumor suppressor)
- YWHAB (tyrosine 3-monooxygenase/tryptophan 5-monooxygenase activation protein beta)
- YWHAE (tyrosine 3-monooxygenase/tryptophan 5-monooxygenase activation protein epsilon)
- YWHAG (tyrosine 3-monooxygenase/tryptophan 5-monooxygenase activation protein gamma)
- YWHAH (tyrosine 3-monooxygenase/tryptophan 5-monooxygenase activation protein eta)
- YWHAQ (tyrosine 3-monooxygenase/tryptophan 5-monooxygenase activation protein theta)
- YWHAZ (tyrosine 3-monooxygenase/tryptophan 5-monooxygenase activation protein zeta)
